# folic acid deficiency anemia

Organism: Caenorhabditis elegans
Source: Alliance of Genome Resources disease annotations
Evidence codes: IMP mutant phenotype

A nutritional deficiency disease that is characterized by a decrease in red blood cells due to lack of folate, has material basis in insufficient folic acid in diet, hemolytic anemia, alcoholism, and/or certain medicines.

Associated genes (1):
- folt-1 (Folate transporter 1): implicated, IMP (ok1460) PMID:20441590

Further genes annotated to more specific terms (2):
- slc-46A (Solute carrier family 46 member 3)
- slcr-46.2 (SoLute Carrier family Related)

Identifier: DOID:14026
Synonyms: folate-deficiency anaemia; folate-deficiency anemia; folate-deficient megaloblastic anaemia; folic acid deficiencies; folic acid deficiency; folic acid deficiency anaemia
Parent terms: is a anemia; is a Vitamin B Deficiency
Child terms with annotated genes: hereditary folate malabsorption (2)
